Organism: Homo sapiens
Source: miEAA, miRTarBase mature

microRNAs (1):
- hsa-miR-7-5p

microRNA set: CHRNA2
